Compound: BENZOLAMIDE
Species: Homo sapiens
Database: Probes & Drugs

Targets (19):
- CA15: biochemical pActivity 7.15
- CAN2: biochemical pActivity 7.64
- 1272966: biochemical pActivity 8.01
- CA9 (carbonic anhydrase 9): inhibitor; biochemical pActivity 7.33
- CA5B (carbonic anhydrase 5B): biochemical pActivity 7.47
- CA3 (carbonic anhydrase 3): biochemical pActivity 4.84
- MTCA1: biochemical pActivity 6.09
- CA2 (carbonic anhydrase 2): inhibitor; biochemical pActivity 8.05
- CA5A (carbonic anhydrase 5A): biochemical pActivity 7.43
- CA1 (carbonic anhydrase 1): inhibitor; biochemical pActivity 7.82
- NCE103: biochemical pActivity 6.02
- MTCA2: biochemical pActivity 6.34
- CYNT: biochemical pActivity 6.52
- CA7 (carbonic anhydrase 7): biochemical pActivity 9.35
- CA: biochemical pActivity 7.69; cellular pActivity 7.69
- CA6 (carbonic anhydrase 6): inhibitor; biochemical pActivity 7.03
- CA4 (carbonic anhydrase 4): inhibitor; biochemical pActivity 7.92
- CA12 (carbonic anhydrase 12): inhibitor; biochemical pActivity 8.46
- CA14 (carbonic anhydrase 14): inhibitor; biochemical pActivity 7.48
